regulation of steroid biosynthetic process
Homo sapiens, Harmonizome dataset GO Biological Process Annotations 2015

Any process that modulates the frequency, rate or extent of the chemical reactions and pathways resulting in the formation of steroids, compounds with a 1,2,cyclopentanoperhydrophenanthrene nucleus. (Gene Ontology, GO_0050810)

Link: http://amigo.geneontology.org/amigo/term/GO:0050810
Set type: biological process

Genes (51):
ABCG1, AKR1C3, APOB, APOE, ATP1A1, BMP2, BMP5, BMP6, CYP17A1, CYP27B1, CYP7A1, DDX20, DHCR7, DHH, DKK3, FGF1, FGF19, FGFR4, GFI1, IFNG, IGF1R, IGF2, IGFBP7, IL1B, INSIG1,
INSIG2, LEP, NFKB1, NR1D1, NR1H4, NR3C1, NR5A1, PDE8B, PEX2, POR, PRKAA1, PROX1, REST, SCAP, SEC14L2, SF1, SIRT1, SNAI1, SNAI2, SOD1, SREBF1, STAR, TNF, TSPO, VDR,
WNT4
